response to caloric restriction
Homo sapiens, Gene Ontology annotations

A change in state or activity of a cell or an organism (in terms of movement, secretion, enzyme production, gene expression, etc.) as a result of a caloric restriction, insufficient food energy intake.

Identifier: GO:0061771
Parent terms: is a response to stress; is a response to nutrient levels
Child terms with annotated genes: cellular response to caloric restriction (1)
Aspect: biological process
Evidence codes: IEA electronic annotation; IGI genetic interaction

Genes annotated directly (4):
- APOE (apolipoprotein E): involved in, IGI with LDLR PMID:24412220; IGI with UniProtKB:P35951 PMID:24412220
- HSP90AA1 (heat shock protein 90 alpha family class A member 1): involved in, IEA
- LDLR (low density lipoprotein receptor): involved in, IGI with APOE PMID:24412220; IEA
- RARRES2 (retinoic acid receptor responder 2): involved in, IEA

Further genes annotated to more specific terms (1):
- SIRT2 (sirtuin 2)
